# MP_ABNORMAL_INTERVENTRICULAR_SEPTUM_THICKNESS

Organism: Mus musculus
Source: MSigDB 2026.2.Mm, Mammalian Phenotype Ontology

an anomaly in the thickness of the wall between the two lower chambers of the heart compared to the control

Members (52):
Txnrd2 Hspb8 Casz1 Idua Hexim1 Pdlim3 Efna1 Mmp9 Cav1 Rbpms Myl2 Raf1 Men1 Pnpla2 Cmtm3 Dusp8 Pgap2 Pepd Hdac2 Myh10 Hoxb4 Ptpn11 Sos1 Fkbp1b Jup
Sh3pxd2b Chd4 Ptcd1 Tnni3 Pax3 Igf2r Mylk3 Taco1 Klk1 Sox4 Slc39a4 Atp2a2 Pmm2 Lbx1 Abl1 Fam120b Kdm6a Pparg Alpk3 Opa3 Gata5 Ryr2 Mrgprd Ppp2r5c Cav3
Ins2 Agtr2

Exact source: MP:0020136
